Organism: Homo sapiens
Source: RegNetwork

Targets (1):
- EGR2 (early growth response 2)

Regulator: SCD5 (stearoyl-CoA desaturase 5)
